Organism: Homo sapiens
Source: Harmonizome dataset CCLE Cell Line Gene Mutation Profiles
Set type: cell line
Association: gene-cell line associations by mutation of gene in cell line
Measurement: gene mutation by hybrid capture sequencing

Genes (68):
- ADAM28 (ADAM metallopeptidase domain 28)
- ADGRG4 (adhesion G protein-coupled receptor G4)
- AKAP12 (A-kinase anchoring protein 12)
- ALPK2 (alpha kinase 2)
- BCR (BCR activator of RhoGEF and GTPase)
- BRCC3 (BRCA1/BRCA2-containing complex subunit 3)
- BTG1 (BTG anti-proliferation factor 1)
- CDC7 (cell division cycle 7)
- CDK11B (cyclin dependent kinase 11B)
- CDK17 (cyclin dependent kinase 17)
- CEP43 (centrosomal protein 43)
- CLP1 (cleavage factor polyribonucleotide kinase subunit 1)
- CLTCL1 (clathrin heavy chain like 1)
- CNTN6 (contactin 6)
- CXCL12 (C-X-C motif chemokine ligand 12)
- DACH1 (dachshund family transcription factor 1)
- EPHA6 (EPH receptor A6)
- FBXO43 (F-box protein 43)
- FN1 (fibronectin 1)
- FRK (fyn related Src family tyrosine kinase)
- GLG1 (golgi glycoprotein 1)
- GOLGA5 (golgin A5)
- GRIA3 (glutamate ionotropic receptor AMPA type subunit 3)
- GUCY2C (guanylate cyclase 2C)
- HIF1A (hypoxia inducible factor 1 subunit alpha)
- HNF1A (HNF1 homeobox A)
- IFNA2 (interferon alpha 2)
- ILK (integrin linked kinase)
- KDM6A (lysine demethylase 6A)
- MAF (MAF bZIP transcription factor)
- MAML3 (mastermind like transcriptional coactivator 3)
- MAP2K1 (mitogen-activated protein kinase kinase 1)
- MAP2K6 (mitogen-activated protein kinase kinase 6)
- MAP3K1 (mitogen-activated protein kinase kinase kinase 1)
- MAPK1 (mitogen-activated protein kinase 1)
- MAPKAPK3 (MAPK activated protein kinase 3)
- MECOM (MDS1 and EVI1 complex locus)
- MYH1 (myosin heavy chain 1)
- NCAM1 (neural cell adhesion molecule 1)
- NCAPD3 (non-SMC condensin II complex subunit D3)
- NEK4 (NIMA related kinase 4)
- NFATC1 (nuclear factor of activated T cells 1)
- NOS3 (nitric oxide synthase 3)
- NOTCH2 (notch receptor 2)
- NR1H2 (nuclear receptor subfamily 1 group H member 2)
- NUMA1 (nuclear mitotic apparatus protein 1)
- PAX3 (paired box 3)
- PDE4DIP (phosphodiesterase 4D interacting protein)
- PIK3C2A (phosphatidylinositol-4-phosphate 3-kinase catalytic subunit type 2 alpha)
- PIK3C2G (phosphatidylinositol-4-phosphate 3-kinase catalytic subunit type 2 gamma)
- PKN2 (protein kinase N2)
- PLK4 (polo like kinase 4)
- PRKD3 (protein kinase D3)
- PRKDC (protein kinase, DNA-activated, catalytic subunit)
- RASGRF1 (Ras protein specific guanine nucleotide releasing factor 1)
- RBPJ (recombination signal binding protein for immunoglobulin kappa J region)
- RIF1 (replication timing regulatory factor 1)
- RPS6KA5 (ribosomal protein S6 kinase A5)
- STK25 (serine/threonine kinase 25)
- TFPT (TCF3 fusion partner)
- TGFB2 (transforming growth factor beta 2)
- TLK1 (tousled like kinase 1)
- TMEM123 (transmembrane protein 123)
- TNK2 (tyrosine kinase non receptor 2)
- TP53 (tumor protein p53)
- TRIM33 (tripartite motif containing 33)
- UNC13C (unc-13 homolog C)
- VEGFC (vascular endothelial growth factor C)

Gene set: BICR6
cell line derived from upper_aerodigestive_tract (Cancer Cell Line Encyclopedia)
